increased primordial ovarian follicle number
Mus musculus, Mouse Genome Informatics, Mammalian Phenotype annotations of single-gene genotypes

greater than normal numbers of the ovarian follicle that is indiscernible to the naked eye and develops into to primary, secondary, and finally mature vesicular follicles

Identifier: MP:0011120
Parent terms: is a abnormal primordial ovarian follicle number

Genes whose perturbation gives this phenotype (8):
- Prop1 (paired like homeodomain factor 1): Prop1<df>/Prop1<df> PMID:31987917
- Smad3 (SMAD family member 3): Smad3<tm1Cxd>/Smad3<tm1Cxd> PMID:11906909
- Ahr (aryl-hydrocarbon receptor): Ahr<tm1Bra>/Ahr<tm1Bra> PMID:10614669; Ahr<tm1Bra>/Ahr<tm1Bra> PMID:10910997
- Casp2 (caspase 2): Casp2<tm1Yuan>/Casp2<tm1Yuan> PMID:9573047
- Patl2 (protein associated with topoisomerase II homolog 2 (yeast)): Patl2<tm1b(EUCOMM)Hmgu>/Patl2<tm1b(EUCOMM)Hmgu> PMID:29661911
- Eef2k (eukaryotic elongation factor-2 kinase): Eef2k<tm1Agry>/Eef2k<tm1Agry> PMID:24582807
- Atr (ataxia telangiectasia and Rad3 related): Atr<tm1Ofc>/Atr<tm1Ofc> PMID:31489491
- Tbpl2 (TATA box binding protein like 2): Tbpl2<tm1.1Lzt>/Tbpl2<tm1.1Lzt> PMID:19759265
